# Encephalopathy, CTCAE 3.0

Organism: Homo sapiens
Source: DisGeNET, all sources
Class: Finding

Score 0.1 to 0.3 (14):
- FLG (filaggrin)
- MDH2 (malate dehydrogenase 2)
- MECP2 (methyl-CpG binding protein 2)
- KMT2A (lysine methyltransferase 2A)
- TGFB1 (transforming growth factor beta 1)
- DNM1L (dynamin 1L)
- EXOC6B (exocyst complex component 6B)
- YARS2 (tyrosyl-tRNA synthetase 2)
- ALG1 (ALG1 chitobiosyldiphosphodolichol beta-mannosyltransferase)
- COQ9 (coenzyme Q9)
- TRAF7 (TNF receptor associated factor 7)
- TANGO2 (transport and golgi organization 2 homolog)
- UNC80 (unc-80 subunit of NALCN channel complex)
- CCDST (cervical cancer associated DHX9 suppressive transcript)

UMLS: C1963101
